Organism: Mus musculus
Source: SMPDB, Enrichment Map gene sets
Note: members projected from human orthologs

Genes (8):
- Nfkb1 (nuclear factor of kappa light polypeptide gene enhancer in B cells 1, p105)
- Hrh1 (histamine receptor H1)
- Gnaq (guanine nucleotide binding protein, alpha q polypeptide)
- Plcb1 (phospholipase C, beta 1)
- Gng2 (guanine nucleotide binding protein (G protein), gamma 2)
- Gnb1 (guanine nucleotide binding protein (G protein), beta 1)
- Itpr1 (inositol 1,4,5-trisphosphate receptor 1)
- Prkcb (protein kinase C, beta)

Pathway: Pimethixene H1-Antihistamine Action
Identifier: SMP0062886
